Therapeutic Target Database, clinical trial target

Drugs by highest clinical status
Phase 3: PDGF-BB (modulator)
Phase 2: E-10030 (antagonist); GAM-501 (modulator)
Phase 1: CR-002 (modulator)

Function: Potent mitogen for cells of mesenchymal origin. Required for normal proliferation and recruitment of pericytes and vascular smooth muscle cells in the central nervous system, skin, lung, heart and placenta. Required for normal blood vessel development, and for normal development of kidney glomeruli. Plays an important role in wound healing. Signaling is modulated by the formation of heterodimers with PDGFA. Growth factor that plays an essential role in the regulation of embryonic development, cell proliferation, cell migration, survival and chemotaxis.
Class: Growth factor
Synonyms: SIS; Protooncogene cSis; Proto-oncogene c-Sis; Plateletderived growth factor subunit B; Plateletderived growth factor beta polypeptide; Plateletderived growth factor B chain; Platelet-derived growth factor subunit B; Platelet-derived growth factor beta polypeptide; Platelet-derived growth factor B chain; PDGF2; PDGF-2; PDGF subunit B; Becaplermin
Gene: PDGFB
Target: Platelet-derived growth factor B (PDGFB)
